# Microfibril

Organism: Homo sapiens
Source: Enrichr library Jensen COMPARTMENTS
Set type: proteins located in a subcellular compartment
Resource: http://compartments.jensenlab.org/

Genes (9):
MFAP5, ADAMTS10, THSD4, ADAMTSL5, MFAP4, FBN2, MFAP1, LTBP1, MFAP2
